Organism: Drosophila melanogaster
Source: Alliance of Genome Resources curated wild-type expression

Genes expressed here (1):
- fru (fruitless): (adult stage, in situ reporter) PMID:38295797

Structure: adult fruitless vMS12 neuron
Adult fruitless neuron with its cell body located in the posterior ventral mesothoracic neuromere (von Philipsborn et al., 2011). It is cholinergic (Lillvis et al., 2024). There are approximately 20 of these cells per organism and they are heterogeneous (Lillvis et al., 2024).
Identifier: FBbt:00053046
Synonyms: fru-vMS12
Parent terms: is a mesothoracic neuron; is a fruitless expressing neuron; is a adult cholinergic neuron; is a adult VNC neuron
